Relations of Homo sapiens DHX32 in MSigDB transcription factor motif sets, through Pathway Commons

DHX32 has its expression controlled by FOXO4; TEF.